microRNA set: GO0046474 glycerophospholipid biosynthetic process
Species: Homo sapiens
Database: miEAA, miRWalk GO mature

microRNAs (78):
hsa-miR-100-5p, hsa-miR-449c-5p, hsa-miR-374b-5p, hsa-miR-320a-3p, hsa-miR-132-3p, hsa-miR-92a-3p, hsa-miR-222-3p, hsa-miR-155-5p, hsa-miR-140-3p, hsa-miR-769-5p, hsa-miR-146b-5p, hsa-miR-93-3p, hsa-miR-210-3p, hsa-miR-99b-5p, hsa-miR-92b-3p, hsa-miR-27a-3p, hsa-miR-15b-5p, hsa-miR-125b-5p, hsa-miR-103a-3p, hsa-miR-421, hsa-miR-7-5p, hsa-miR-192-5p, hsa-miR-26b-5p, hsa-miR-744-5p, hsa-miR-142-3p,
hsa-miR-30c-2-3p, hsa-miR-877-5p, hsa-miR-2116-3p, hsa-miR-340-5p, hsa-miR-16-5p, hsa-miR-331-3p, hsa-miR-101-3p, hsa-miR-1226-3p, hsa-miR-122-5p, hsa-miR-24-3p, hsa-let-7c-5p, hsa-miR-1-3p, hsa-miR-196b-5p, hsa-miR-99a-5p, hsa-miR-26a-5p, hsa-miR-1229-3p, hsa-miR-30b-5p, hsa-miR-19b-3p, hsa-miR-148b-3p, hsa-miR-193b-3p, hsa-miR-10a-5p, hsa-miR-215-5p, hsa-miR-335-5p, hsa-miR-186-5p, hsa-miR-338-3p,
hsa-miR-128-3p, hsa-miR-30a-5p, hsa-miR-877-3p, hsa-miR-615-3p, hsa-miR-326, hsa-miR-21-5p, hsa-miR-218-5p, hsa-let-7b-5p, hsa-miR-149-5p, hsa-miR-652-3p, hsa-miR-484, hsa-miR-23b-3p, hsa-miR-181a-5p, hsa-miR-423-5p, hsa-miR-18a-3p, hsa-miR-130b-3p, hsa-miR-125a-5p, hsa-miR-324-5p, hsa-miR-375-3p, hsa-miR-17-5p, hsa-miR-1260b, hsa-miR-124-3p, hsa-miR-30c-5p, hsa-miR-98-5p, hsa-miR-10b-5p,
hsa-miR-15a-5p, hsa-miR-378a-5p, hsa-miR-183-5p
